negative regulation of chemokine (C-X-C motif) ligand 2 production (GO:2000342)
Mus musculus, miEAA, GO Annotations indirect mature

microRNAs (21):
- mmu-miR-10a-5p
- mmu-miR-10b-5p
- mmu-miR-1199-5p
- mmu-miR-145a-5p
- mmu-miR-1a-3p
- mmu-miR-297b-3p
- mmu-miR-329-3p
- mmu-miR-362-3p
- mmu-miR-466a-3p
- mmu-miR-466d-3p
- mmu-miR-466e-3p
- mmu-miR-466f-3p
- mmu-miR-466g
- mmu-miR-466i-3p
- mmu-miR-466m-3p
- mmu-miR-466o-3p
- mmu-miR-467f
- mmu-miR-467g
- mmu-miR-669f-3p
- mmu-miR-7a-5p
- mmu-miR-7b-5p
